Organism: Homo sapiens
Source: Harmonizome dataset DISEASES Text-mining Gene-Disease Association Evidence Scores
Set type: disease
Association: gene-disease associations from automated text-mining of biomedical literature
Measurement: association by text-mining

Genes (140):
- SERPINH1 (serpin family H member 1)
- CD79A (CD79a molecule)
- FLNA (filamin A)
- RENBP (renin binding protein)
- ACSM2A (acyl-CoA synthetase medium chain family member 2A)
- TNNT1 (troponin T1, slow skeletal type)
- GP6 (glycoprotein VI platelet)
- CDKN2A (cyclin dependent kinase inhibitor 2A)
- IRAK2 (interleukin 1 receptor associated kinase 2)
- GP5 (glycoprotein V platelet)
- CNN1 (calponin 1)
- DRAM1 (DNA damage regulated autophagy modulator 1)
- AQP3 (aquaporin 3 (Gill blood group))
- SERPINA9 (serpin family A member 9)
- CD4 (CD4 molecule)
- DEFA5 (defensin alpha 5)
- COL5A2 (collagen type V alpha 2 chain)
- CXCL8 (C-X-C motif chemokine ligand 8)
- CRTAP (cartilage associated protein)
- MAPK10 (mitogen-activated protein kinase 10)
- POLB (DNA polymerase beta)
- AQP1 (aquaporin 1 (Colton blood group))
- AQP8 (aquaporin 8)
- CSPG5 (chondroitin sulfate proteoglycan 5)
- P3H1 (prolyl 3-hydroxylase 1)
- ATAD2 (ATPase family AAA domain containing 2)
- LTF (lactotransferrin)
- MCM7 (minichromosome maintenance complex component 7)
- TAGLN (transgelin)
- PIWIL1 (piwi like RNA-mediated gene silencing 1)
- TP53 (tumor protein p53)
- ALLC (allantoicase)
- HSP90AB1 (heat shock protein 90 alpha family class B member 1)
- COL5A1 (collagen type V alpha 1 chain)
- TLR2 (toll like receptor 2)
- CSTA (cystatin A)
- CAPNS1 (calpain small subunit 1)
- SLC16A4 (solute carrier family 16 member 4)
- TNXB (tenascin XB)
- TNXA (tenascin XA (pseudogene))
- SZRD1 (SUZ RNA binding domain containing 1)
- PPP1R14A (protein phosphatase 1 regulatory inhibitor subunit 14A)
- SLC16A3 (solute carrier family 16 member 3)
- BIRC5 (baculoviral IAP repeat containing 5)
- EHF (ETS homologous factor)
- FBN1 (fibrillin 1)
- LXN (latexin)
- THEM4 (thioesterase superfamily member 4)
- YME1L1 (YME1 like 1 ATPase)
- IL6 (interleukin 6)
- KLK8 (kallikrein related peptidase 8)
- PHB2 (prohibitin 2)
- HLA-C (major histocompatibility complex, class I, C)
- PLOD1 (procollagen-lysine,2-oxoglutarate 5-dioxygenase 1)
- AKAP13 (A-kinase anchoring protein 13)
- STAT2 (signal transducer and activator of transcription 2)
- CD83 (CD83 molecule)
- IL1B (interleukin 1 beta)
- KLK7 (kallikrein related peptidase 7)
- OR10K1 (olfactory receptor family 10 subfamily K member 1)
- MARK2 (microtubule affinity regulating kinase 2)
- AK6 (adenylate kinase 6)
- DAP (death associated protein)
- TLR6 (toll like receptor 6)
- VEGFC (vascular endothelial growth factor C)
- LORICRIN (loricrin cornified envelope precursor protein)
- OXTR (oxytocin receptor)
- APEH (acylaminoacyl-peptide hydrolase)
- HSPA4 (heat shock protein family A (Hsp70) member 4)
- CD86 (CD86 molecule)
- IL1A (interleukin 1 alpha)
- TNC (tenascin C)
- ZMPSTE24 (zinc metallopeptidase STE24)
- LMNB1 (lamin B1)
- PADI4 (peptidyl arginine deiminase 4)
- HRAS (HRas proto-oncogene, GTPase)
- PEBP1 (phosphatidylethanolamine binding protein 1)
- YBX1 (Y-box binding protein 1)
- MCM2 (minichromosome maintenance complex component 2)
- POU2F3 (POU class 2 homeobox 3)
- NME1-NME2 (NME1-NME2 readthrough)
- ADAMTS4 (ADAM metallopeptidase with thrombospondin type 1 motif 4)
- CANX (calnexin)
- COL3A1 (collagen type III alpha 1 chain)
- TLR4 (toll like receptor 4)
- TOP2A (DNA topoisomerase II alpha)
- TNF (tumor necrosis factor)
- MYLK (myosin light chain kinase)
- HSPD1 (heat shock protein family D (Hsp60) member 1)
- CCNE1 (cyclin E1)
- RARB (retinoic acid receptor beta)
- NME2 (NME/NM23 nucleoside diphosphate kinase 2)
- TLR1 (toll like receptor 1)
- LY96 (lymphocyte antigen 96)
- CXCL5 (C-X-C motif chemokine ligand 5)
- PAX2 (paired box 2)
- CALB2 (calbindin 2)
- CCL4 (C-C motif chemokine ligand 4)
- CXCL1 (C-X-C motif chemokine ligand 1)
- CD276 (CD276 molecule)
- CCL5 (C-C motif chemokine ligand 5)
- CD68 (CD68 molecule)
- CCL2 (C-C motif chemokine ligand 2)
- ALPG (alkaline phosphatase, germ cell)
- ALPP (alkaline phosphatase, placental)
- ALPL (alkaline phosphatase, biomineralization associated)
- DCT (dopachrome tautomerase)
- CSH1 (chorionic somatomammotropin hormone 1)
- CXCL10 (C-X-C motif chemokine ligand 10)
- CSH2 (chorionic somatomammotropin hormone 2)
- DCN (decorin)
- WRN (WRN RecQ like helicase)
- COL1A1 (collagen type I alpha 1 chain)
- ADAMTS2 (ADAM metallopeptidase with thrombospondin type 1 motif 2)
- BSG (basigin (Ok blood group))
- PRRC2A (proline rich coiled-coil 2A)
- CA2 (carbonic anhydrase 2)
- COL1A2 (collagen type I alpha 2 chain)
- S100A9 (S100 calcium binding protein A9)
- FUS (FUS DNA/RNA binding protein)
- TXN (thioredoxin)
- PGF (placental growth factor)
- LMNA (lamin A/C)
- FN1 (fibronectin 1)
- MKI67 (marker of proliferation Ki-67)
- PRF1 (perforin 1)
- CALM3 (calmodulin 3)
- CALM2 (calmodulin 2)
- SMAD2 (SMAD family member 2)
- CALM1 (calmodulin 1)
- PKM (pyruvate kinase M1/2)
- HMGB1 (high mobility group box 1)
- CBS (cystathionine beta-synthase)
- TLR9 (toll like receptor 9)
- AGER (advanced glycosylation end-product specific receptor)
- EIF2AK3 (eukaryotic translation initiation factor 2 alpha kinase 3)
- SLC2A1 (solute carrier family 2 member 1)
- CXCR1 (C-X-C motif chemokine receptor 1)
- ACTB (actin beta)
- SLC5A7 (solute carrier family 5 member 7)

Gene list: cervix disease
